Set: MP:0011168 abnormal fat cell differentiation
Species: Mus musculus
Database: Enrichr library MGI Mammalian Phenotype 2017
Set type: genes associated with a phenotype

Genes (11):
- Ank2 (ankyrin 2, brain)
- Ap1s2 (adaptor-related protein complex 1, sigma 2 subunit)
- Atm (ataxia telangiectasia mutated)
- Bscl2 (BSCL2 lipid droplet biogenesis associated, seipin)
- Ccny (cyclin Y)
- G0s2 (G0/G1 switch gene 2)
- Jup (junction plakoglobin)
- Lmna (lamin A)
- Mir188 (microRNA 188)
- Ptpn11 (protein tyrosine phosphatase, non-receptor type 11)
- Sik3 (SIK family kinase 3)
